microRNA set: RNF4
Species: Homo sapiens
Database: miEAA, miRTarBase mature

microRNAs (44):
hsa-miR-137-3p hsa-miR-151a-3p hsa-miR-1587 hsa-miR-187-5p hsa-miR-18a-5p hsa-miR-18b-5p hsa-miR-19a-3p hsa-miR-218-5p hsa-miR-221-3p hsa-miR-222-3p hsa-miR-25-3p hsa-miR-302c-3p hsa-miR-32-5p hsa-miR-361-5p hsa-miR-3620-5p hsa-miR-363-3p hsa-miR-367-3p hsa-miR-4265 hsa-miR-4296 hsa-miR-4322 hsa-miR-4325 hsa-miR-4473 hsa-miR-4492 hsa-miR-4498 hsa-miR-4656
hsa-miR-4675 hsa-miR-4741 hsa-miR-5001-5p hsa-miR-512-3p hsa-miR-520f-3p hsa-miR-548n hsa-miR-548v hsa-miR-581 hsa-miR-633 hsa-miR-6759-5p hsa-miR-6762-3p hsa-miR-6796-5p hsa-miR-6829-5p hsa-miR-762 hsa-miR-769-3p hsa-miR-7703 hsa-miR-92a-3p hsa-miR-92b-3p hsa-miR-93-3p
